Organism: Homo sapiens
Source: Human Phenotype Ontology gene annotations

Genes with this phenotype in their diseases (2):
- AIFM1 (apoptosis inducing factor mitochondria associated 1): spondyloepimetaphyseal dysplasia, Bieganski type (OMIM:300232)
- IHH (Indian hedgehog signaling molecule): acrocapitofemoral dysplasia (OMIM:607778)

Phenotype: Cone-shaped capital femoral epiphysis
A cone-shaped deformity of the proximal epiphysis of the femur.
Identifier: HP:0008789
Synonyms: Cone-shaped end part of innermost thighbone; Tear drop-shaped capital femoral epiphysis
Parent terms: is a Abnormality of the epiphysis of the femoral head; is a Cone-shaped epiphysis
